Curated Gene Ontology annotations of one organism
Evidence codes: EXP inferred from experiment; IDA direct assay; ISS sequence or structural similarity; NAS non-traceable author statement

cytoplasm (cellular component, GO:0005737)
- Q5GIS3 (Guanine nucleotide-binding protein subunit beta): located in, EXP PMID:16054410

shell calcification (biological process, GO:0031215)
- Q6F4C6 (Prismalin-14): involved in, NAS PMID:15132736

calcium ion binding (molecular function, GO:0005509)
- Q6F4C6: enables, IDA PMID:15132736

protein serine kinase activity (molecular function, GO:0106310)
- PSKH1 (Serine/threonine-protein kinase H1 homolog): enables, ISS

Organism: Pinctada fucata
